# protein localization to organelle (GO:0033365)

Organism: Caenorhabditis elegans
Source: WormEnrichr library GO Biological Process GeneRIF
Set type: genes linked to the term through PubMed papers that mention both

Genes (94):
haf-4 lrk-1 dapk-1 enu-3.1 wrm-1 spe-38 pbo-1 sun-1 lgg-2 cki-1 spe-41 odr-8 figl-1 acs-4 mua-6 che-10 egl-4 snt-1 grdn-1 vps-22 unc-13 sydn-1 unc-23 ocr-2 lgg-1
abi-1 hlh-30 ced-9 myrf-1 unc-84 sys-1 rab-7 mec-6 arl-13 tbc-2 myrf-2 unc-104 npp-5 ehbp-1 unc-6 let-23 arf-5 tcc-1 vps-34 snpc-4 agxt-1 arx-7 vpr-1 pry-1 ptrn-1
pmk-1 sir-2.4 vps-25 smn-1 vps-36 nhx-2 pinn-1 arl-8 ifet-1 mig-10 rab-10 mec-4 mdf-1 agef-1 atfs-1 pot-1 unc-101 dlk-1 apr-1 atg-9 fbf-1 rei-1 ajm-1 eff-1 pop-1
vps-39 poml-1 nphp-2 unc-41 sas-7 rab-11.1 cccp-1 trx-1 ham-1 spe-47 hsp-1 rab-5 rab-3 cdk-5 plk-1 clk-1 spd-2 ced-4 daf-16
